Organism: Homo sapiens
Source: Enrichr library Orphanet Augmented 2021
Set type: genes associated with a disease
Resource: http://www.orphadata.org/

Genes (101):
- ACSL5 (acyl-CoA synthetase long chain family member 5)
- ALOX5AP (arachidonate 5-lipoxygenase activating protein)
- APOBEC3G (apolipoprotein B mRNA editing enzyme catalytic subunit 3G)
- APOL1 (apolipoprotein L1)
- APOL3 (apolipoprotein L3)
- APOL6 (apolipoprotein L6)
- ARHGDIB (Rho GDP dissociation inhibitor beta)
- B2M (beta-2-microglobulin)
- BCL2A1 (BCL2 related protein A1)
- BIRC3 (baculoviral IAP repeat containing 3)
- BTN3A1 (butyrophilin subfamily 3 member A1)
- BTN3A2 (butyrophilin subfamily 3 member A2)
- BTN3A3 (butyrophilin subfamily 3 member A3)
- CARD16 (caspase recruitment domain family member 16)
- CASP1 (caspase 1)
- CASP4 (caspase 4)
- CD48 (CD48 molecule)
- CD82 (CD82 molecule)
- CLEC2B (C-type lectin domain family 2 member B)
- CTSS (cathepsin S)
- DENND2D (DENN domain containing 2D)
- DHX58 (DExH-box helicase 58)
- DOCK2 (dedicator of cytokinesis 2)
- DTX3L (deltex E3 ubiquitin ligase 3L)
- EPSTI1 (epithelial stromal interaction 1)
- ERAP2 (endoplasmic reticulum aminopeptidase 2)
- EVI2B (ecotropic viral integration site 2B)
- FCMR (Fc mu receptor)
- GBP1 (guanylate binding protein 1)
- GBP2 (guanylate binding protein 2)
- GBP3 (guanylate binding protein 3)
- GIMAP2 (GTPase, IMAP family member 2)
- GPSM3 (G protein signaling modulator 3)
- GSDMD (gasdermin D)
- HCLS1 (hematopoietic cell-specific Lyn substrate 1)
- HCST (hematopoietic cell signal transducer)
- IFI16 (interferon gamma inducible protein 16)
- IFI35 (interferon induced protein 35)
- IFI44 (interferon induced protein 44)
- IFIH1 (interferon induced with helicase C domain 1)
- IKBKE (inhibitor of nuclear factor kappa B kinase subunit epsilon)
- IL10RB (interleukin 10 receptor subunit beta)
- IRF1 (interferon regulatory factor 1)
- IRF2 (interferon regulatory factor 2)
- IRF9 (interferon regulatory factor 9)
- ITGB2 (integrin subunit beta 2)
- LAPTM5 (lysosomal protein transmembrane 5)
- LGALS9 (galectin 9)
- LPXN (leupaxin)
- LSP1 (lymphocyte specific protein 1)
- LY75 (lymphocyte antigen 75)
- LY96 (lymphocyte antigen 96)
- MLKL (mixed lineage kinase domain like pseudokinase)
- MVP (major vault protein)
- MYD88 (MYD88 innate immune signal transduction adaptor)
- NCF2 (neutrophil cytosolic factor 2)
- NLRC5 (NLR family CARD domain containing 5)
- NMI (N-myc and STAT interactor)
- OAS1 (2'-5'-oligoadenylate synthetase 1)
- OAS2 (2'-5'-oligoadenylate synthetase 2)
- OSTF1 (osteoclast stimulating factor 1)
- PARP10 (poly(ADP-ribose) polymerase family member 10)
- PARP12 (poly(ADP-ribose) polymerase family member 12)
- PARP14 (poly(ADP-ribose) polymerase family member 14)
- PARP9 (poly(ADP-ribose) polymerase family member 9)
- PHF11 (PHD finger protein 11)
- PLAAT4 (phospholipase A and acyltransferase 4)
- PSMB10 (proteasome 20S subunit beta 10)
- PSMB8 (proteasome 20S subunit beta 8)
- PSMB9 (proteasome 20S subunit beta 9)
- PSME1 (proteasome activator subunit 1)
- PYCARD (PYD and CARD domain containing)
- RAC2 (Rac family small GTPase 2)
- RIPK3 (receptor interacting serine/threonine kinase 3)
- RTP4 (receptor transporter protein 4)
- SAMD9 (sterile alpha motif domain containing 9)
- SAMD9L (sterile alpha motif domain containing 9 like)
- SELPLG (selectin P ligand)
- SHFL (shiftless antiviral inhibitor of ribosomal frameshifting)
- SP100 (SP100 nuclear body protein)
- SP110 (SP110 nuclear body protein)
- SP140 (SP140 nuclear body protein)
- SP140L (SP140 like nuclear body protein)
- SQOR (sulfide quinone oxidoreductase)
- SRGN (serglycin)
- STAT5A (signal transducer and activator of transcription 5A)
- STAT6 (signal transducer and activator of transcription 6)
- TAP1 (transporter 1, ATP binding cassette subfamily B member)
- TAPBP (TAP binding protein)
- TAPBPL (TAP binding protein like)
- TCIRG1 (T cell immune regulator 1, ATPase H+ transporting V0 subunit a3)
- TLR1 (toll like receptor 1)
- TNFRSF14 (TNF receptor superfamily member 14)
- TNFSF10 (TNF superfamily member 10)
- TREX1 (three prime repair exonuclease 1)
- TRIM21 (tripartite motif containing 21)
- TRIM34 (tripartite motif containing 34)
- TRIM38 (tripartite motif containing 38)
- UBA7 (ubiquitin like modifier activating enzyme 7)
- UBE2L6 (ubiquitin conjugating enzyme E2 L6)
- VSIR (V-set immunoregulatory receptor)

Gene set: Proteasome-associated autoinflammatory syndrome ORPHA:324977
